Organism: Homo sapiens
Source: ChEA3 tissue library, ovary
Content: genes co-expressed with the factor in samples of this tissue

Co-expressed genes (300):
QSER1, ITSN2, OSBPL8, HCFC2, JMJD1C, GOLGA4, TOP2B, AKAP11, TRIP12, MTDH, SETX, DNAJC13, FBXO30, PCM1, BLTP3B, GOLGB1, MED13, ATRX, ASCC3, HELZ, COPB1, SKIC3, CEP295, STAG1, FRYL,
ZFC3H1, ZNF107, NUP58, ZNF292, ARFGEF1, CEP290, RB1, SBNO1, SMC5, ZC3H11A, ZMYM2, RLF, BRCA2, ERBIN, TPR, NOL8, VPS13A, THOC2, KTN1, U2SURP, FHIP2A, PDS5A, WAPL, SUPT20H, DPP8,
PDS5B, ROCK1, AQR, AKAP9, MON2, IBTK, TPP2, SCAF8, UFL1, MIS18BP1, ERCC6L2, LTN1, USP34, PHF20L1, ROCK2, SCYL2, RAB3GAP2, CENPF, PPP2R3A, AHCTF1, CENPC, PIK3CA, FAM120A, MED23, SMCHD1,
TRAPPC8, PIK3R4, KIF2A, CRYBG3, DOP1A, GTF2I, RAD50, CLOCK, PARP4, TDRD7, ASPM, UBR3, KIF20B, ATP11B, BLTP1, PIKFYVE, PHIP, ATP2B1, BBX, CENPE, CEP97, PSME4, SMC2, ZNF280C, RANBP2,
PTPN12, SMARCAD1, EDEM3, CNOT6L, CAPN7, STAM2, SPART, XPO4, PRRC2C, VCPIP1, MSH3, SLMAP, GABPA, CEP170, SNX13, NCOA1, PDCD6IP, MANEA, PHF6, CCDC18, SF3B1, TRAJ22, ZBTB41, VPS13C, ANKRD26,
YTHDF3, ZNF644, PIK3C2A, FRS2, USP47, ARID2, ZC3H7A, CDC42BPA, TBK1, PAPOLA, DST, TRAV41, DIS3, BTAF1, XRN1, SMC4, MACF1, CHD1, TRIP11, RICTOR, CWF19L2, TRDJ2, CNTRL, SOS2, YES1,
KAT2B, UBR1, ATP11C, LATS1, SLK, RASA2, NIPBL, AFF4, CPAP, UBR5, FBXL4, UACA, PUM2, TOPBP1, BIRC6, TRAV12-1, CYP2A13, CLTC, PJA2, SMG1, PRKDC, TAS2R50, LCORL, BOD1L1, BSPH1,
ZDHHC17, TTC3, ZNF148, LMBRD2, PTBP3, LIM2, RP11-454P7.1, C2CD5, RIF1, NUP153, WASHC2A, RP11-170L3.6, KNL1, RP11-578C11.2, TTC21B, RALGAPB, TENT2, BMS1P12, ATG2B, OSBPL1A, ALG10, HSPH1, RBM27, RANBP9, DZIP3,
OR7A10, SEC24B, ANO6, MBNL1, CUL3, CEP120, MSL2, NRIP1, INO80, SMC3, TRAJ12, ZNF800, FAM228A, RP11-241F15.1, ZNF451, ASH1L, UTP20, NPAT, WASHC4, ATM, RESP18, CEBPZ, DNAJC21, USP48, KIAA0753,
NIN, KRTAP15-1, RP11-252P18.1, ZBTB33, SH3GLB1, RIOX2, ZMYM4, MORC3, EPC2, MYCBP2, CNOT1, LRRCC1, FCHO2, PAPOLG, PKN2, ZNF92, HECTD2, MBNL2, CAND1, PBRM1, GCC2, SLAIN2, LINC00328-2P, KIR2DL3, VEZF1,
LARP4, CKAP2, DENND4A, LYSMD3, ZNF859P, RALGAPA1, OR8H2, AC005488.11, OTUD4, KRIT1, CCDC88A, CUL5, MTBP, INTS4P1, VAMP7, SOCS5, SRFBP1, COG6, ZNF654, OR4P1P, TRAJ6, DEFB122, POM121L2, TRAPPC11, TAB2,
MIA3, ZNF519P3, BMPR2, ARHGAP5, MTCYBP3, FAM13B, CRNKL1, TNKS, DMXL1, CELA1, ANKRD36BP1, EIF3A, BORA, RP11-927P21.9, SUCO, SEPTIN7, OBI1, CEP192, TRBV25OR9-2, ANAPC1, SECISBP2L, GTF2IP4, RP11-585F1.6, RBM12B, CIBAR1

Transcription factor: EEA1 (early endosome antigen 1)
